microRNA set: SLC19A2
Species: Homo sapiens
Database: miEAA, NPInter mature

microRNAs (22):
- hsa-miR-3118
- hsa-miR-1184
- hsa-miR-4465
- hsa-miR-498-5p
- hsa-miR-29a-3p
- hsa-miR-4272
- hsa-miR-1305
- hsa-miR-379-3p
- hsa-miR-545-3p
- hsa-miR-26a-2-3p
- hsa-miR-34c-3p
- hsa-miR-151a-3p
- hsa-miR-26b-3p
- hsa-miR-607
- hsa-miR-448
- hsa-miR-134-5p
- hsa-miR-3120-3p
- hsa-miR-1297
- hsa-miR-590-3p
- hsa-miR-34b-3p
- hsa-miR-105-3p
- hsa-miR-205-3p
